microRNA set: Orai1
Species: Mus musculus
Database: miEAA, miRTarBase mature

microRNAs (2):
mmu-miR-3078-5p, mmu-miR-742-3p
